brachydactyly type E1
Danio rerio, Alliance of Genome Resources disease annotations

A brachydactyly characterized by shortening of the fingers, mainly in the metacarpals and metatarsals, that has material basis in heterozygous mutation in the HOXD13 gene on chromosome 2q31.

Identifier: DOID:0110972
Synonyms: BDE1; BRACHYDACTYLY SYNDROME TYPE E
Parent terms: is a genetic disease; is a Congenital Foot Deformities; is a Congenital Hand Deformities; is a Brachydactyly, Type E
Evidence codes: IEA electronic annotation

Associated genes (1):
- hoxd13a (homeobox D13a): implicated via orthology, IEA based on HOXD13 (Hsa)
